Organism: Homo sapiens
Source: miEAA, miRWalk GO mature

microRNAs (71):
hsa-miR-124-3p, hsa-miR-425-5p, hsa-miR-26b-5p, hsa-miR-185-5p, hsa-miR-320a-3p, hsa-miR-98-5p, hsa-miR-877-3p, hsa-miR-20a-5p, hsa-let-7a-5p, hsa-miR-500a-5p, hsa-miR-101-3p, hsa-miR-192-5p, hsa-miR-186-5p, hsa-miR-99b-5p, hsa-let-7e-5p, hsa-miR-92a-3p, hsa-miR-10a-5p, hsa-miR-122-5p, hsa-miR-106a-5p, hsa-let-7d-5p, hsa-miR-103a-3p, hsa-miR-34a-5p, hsa-miR-17-5p, hsa-let-7f-5p, hsa-miR-335-5p,
hsa-miR-100-5p, hsa-miR-30a-5p, hsa-miR-15a-5p, hsa-miR-1307-3p, hsa-miR-106b-5p, hsa-miR-23a-3p, hsa-miR-106b-3p, hsa-let-7g-5p, hsa-miR-1229-3p, hsa-miR-148b-3p, hsa-miR-504-5p, hsa-miR-19b-3p, hsa-miR-328-3p, hsa-let-7b-5p, hsa-miR-125b-5p, hsa-miR-342-3p, hsa-miR-520c-3p, hsa-miR-16-5p, hsa-miR-222-3p, hsa-miR-3620-3p, hsa-miR-92b-3p, hsa-miR-766-3p, hsa-miR-532-3p, hsa-miR-7-5p, hsa-miR-331-3p,
hsa-miR-615-3p, hsa-miR-484, hsa-let-7g, hsa-miR-769-5p, hsa-miR-197-3p, hsa-miR-18a-3p, hsa-miR-200c-3p, hsa-miR-378a-3p, hsa-miR-744-5p, hsa-miR-196a-5p, hsa-miR-218-5p, hsa-miR-155-5p, hsa-miR-505-3p, hsa-miR-1260b, hsa-miR-324-5p, hsa-miR-128-3p, hsa-miR-196b-5p, hsa-miR-215-5p, hsa-miR-26a-5p, hsa-miR-423-3p, hsa-miR-130a-3p

microRNA set: GO0043197 dendritic spine
